Nonsyndromic Deafness, Modifier 1
Homo sapiens, Rat Genome Database disease ontology annotations

Identifier: DOID:9003159
Synonyms: DFNM1
Parent terms: is a nonsyndromic deafness
Evidence codes: IAGP association of genotype and phenotype

Genes annotated directly (1):
- METTL13 (methyltransferase 13, eEF1A N-terminus and K55): IAGP from OMIM
